Gene set: TG(20:1(11Z)/18:1(11Z)/22:1(13Z))
Species: Homo sapiens
Database: Harmonizome dataset HMDB Metabolites of Enzymes
Link: http://www.hmdb.ca/metabolites/HMDB50473
Set type: metabolite
Association: protein-metabolite associations by manual literature curation
Measurement: association by literature curation

Genes (34):
- APOA1 (apolipoprotein A1)
- APOA4 (apolipoprotein A4)
- APOA5 (apolipoprotein A5)
- APOB (apolipoprotein B)
- APOC3 (apolipoprotein C3)
- APOE (apolipoprotein E)
- CD36 (CD36 molecule (CD36 blood group))
- CEL (carboxyl ester lipase)
- CES1 (carboxylesterase 1)
- CETP (cholesteryl ester transfer protein)
- CPT1A (carnitine palmitoyltransferase 1A)
- CPT1B (carnitine palmitoyltransferase 1B)
- CPT2 (carnitine palmitoyltransferase 2)
- DGAT1 (diacylglycerol O-acyltransferase 1)
- DGAT2 (diacylglycerol O-acyltransferase 2)
- LIPA (lipase A, lysosomal acid type)
- LIPC (lipase C, hepatic type)
- LIPE (lipase E, hormone sensitive type)
- LIPF (lipase F, gastric type)
- LIPG (lipase G, endothelial type)
- LPL (lipoprotein lipase)
- MGLL (monoglyceride lipase)
- MOGAT1 (monoacylglycerol O-acyltransferase 1)
- MOGAT2 (monoacylglycerol O-acyltransferase 2)
- MOGAT3 (monoacylglycerol O-acyltransferase 3)
- MTTP (microsomal triglyceride transfer protein)
- P4HB (prolyl 4-hydroxylase subunit beta)
- PLB1 (phospholipase B1)
- PNLIP (pancreatic lipase)
- PNLIPRP1 (pancreatic lipase related protein 1)
- PNLIPRP2 (pancreatic lipase related protein 2 (gene/pseudogene))
- PNPLA3 (patatin like domain 3, 1-acylglycerol-3-phosphate O-acyltransferase)
- PNPLA4 (patatin like domain 4, phospholipase and triacylglycerol lipase)
- SLC27A1 (solute carrier family 27 member 1)
